GO term: positive regulation of skeletal muscle cell proliferation
Species: Mus musculus
Database: Gene Ontology annotations
Description: Any process that activates or increases the frequency, rate or extent of skeletal muscle cell proliferation.
Identifier: GO:0014858
Parent terms: is a positive regulation of cell population proliferation; is a regulation of skeletal muscle cell proliferation
Regulates: positively regulates skeletal muscle cell proliferation
Child terms with annotated genes: positive regulation of skeletal muscle satellite cell proliferation (2)
Aspect: biological process
Evidence codes: IDA direct assay; IMP mutant phenotype; ISO sequence orthology

Genes annotated directly (3):
- Sirt1 (sirtuin 1): involved in, ISO
- Selenon (selenoprotein N): acts upstream of or within, IDA PMID:21131290
- Shh (sonic hedgehog signaling molecule): acts upstream of or within, IMP (positively regulates skeletal muscle cell proliferation) PMID:11171399

Further genes annotated to more specific terms (2):
- Jak2 (Janus kinase 2)
- Stat3 (signal transducer and activator of transcription 3)
